microRNA set: primary follicle stage (GO:0048160)
Species: Homo sapiens
Database: miEAA, GO Annotations indirect mature

microRNAs (86):
hsa-miR-19a-3p, hsa-miR-5002-3p, hsa-miR-93-5p, hsa-miR-19b-3p, hsa-miR-29a-3p, hsa-miR-150-5p, hsa-miR-219a-1-3p, hsa-miR-2116-3p, hsa-miR-1236-5p, hsa-miR-454-3p, hsa-miR-629-3p, hsa-miR-29b-3p, hsa-miR-5584-5p, hsa-miR-4275, hsa-miR-6504-3p, hsa-miR-374b-3p, hsa-miR-8059, hsa-miR-759, hsa-miR-4471, hsa-miR-6844, hsa-miR-4674, hsa-miR-8065, hsa-miR-4295, hsa-miR-6501-3p, hsa-miR-519d-3p,
hsa-miR-656-3p, hsa-miR-130b-3p, hsa-miR-6885-3p, hsa-miR-624-5p, hsa-miR-3977, hsa-miR-181a-5p, hsa-miR-106b-5p, hsa-miR-130a-3p, hsa-miR-6750-5p, hsa-miR-124-3p, hsa-miR-1468-3p, hsa-miR-3143, hsa-miR-519b-3p, hsa-miR-186-3p, hsa-miR-3923, hsa-miR-20a-5p, hsa-miR-6715b-3p, hsa-miR-106a-5p, hsa-miR-548az-5p, hsa-miR-4524b-5p, hsa-miR-526b-3p, hsa-miR-302f, hsa-miR-335-5p, hsa-miR-301b-3p, hsa-miR-20b-5p,
hsa-miR-532-3p, hsa-miR-548aj-5p, hsa-miR-4528, hsa-miR-4735-5p, hsa-miR-135a-3p, hsa-miR-519a-3p, hsa-miR-9500, hsa-miR-769-5p, hsa-miR-3663-3p, hsa-miR-6867-3p, hsa-miR-29c-3p, hsa-miR-4524a-5p, hsa-miR-6822-5p, hsa-miR-4786-5p, hsa-miR-301a-3p, hsa-miR-4642, hsa-miR-17-5p, hsa-miR-548aw, hsa-miR-548t-5p, hsa-miR-548g-5p, hsa-miR-519c-3p, hsa-miR-3666, hsa-miR-103a-2-5p, hsa-miR-4433b-3p, hsa-miR-24-3p,
hsa-miR-548f-5p, hsa-miR-548x-5p, hsa-miR-576-5p, hsa-miR-4715-5p, hsa-miR-571, hsa-miR-4437, hsa-miR-4797-5p, hsa-miR-323a-3p, hsa-miR-298, hsa-miR-302c-5p, hsa-miR-4713-5p
